Gene list: u5 snrnp
Species: Homo sapiens
Database: Harmonizome dataset GO Cellular Component Annotations 2015
Description: A ribonucleoprotein complex that contains small nuclear RNA U5. (Gene Ontology, GO_0005682)
Link: http://amigo.geneontology.org/amigo/term/GO:0005682
Set type: cellular component

Genes (9):
- SNRPE (small nuclear ribonucleoprotein polypeptide E)
- PRPF6 (pre-mRNA processing factor 6)
- SNRNP40 (small nuclear ribonucleoprotein U5 subunit 40)
- TXNL4B (thioredoxin like 4B)
- SNRNP200 (small nuclear ribonucleoprotein U5 subunit 200)
- TXNL4A (thioredoxin like 4A)
- PRPF8 (pre-mRNA processing factor 8)
- DDX23 (DEAD-box helicase 23)
- CD2BP2 (CD2 cytoplasmic tail binding protein 2)
